Organism: Homo sapiens
Source: Enrichr library Rummagene transcription factors
Set type: gene sets mined from supplementary tables of open-access papers
Resource: https://rummagene.com/

Genes (34):
AIF1L BRD1 CFAP52 DNAH3 DPH2 DTWD1 EXOSC9 FBXO5 FOXF1 IL22RA1 IPO8 ITPR2 KHDRBS3 KLF6 LAD1 MGMT MS4A3 MYL6B PCSK9 PDHX PHYHIPL POMP RASD2 RPL15 SETD7
SH3KBP1 SLC25A37 SLITRK1 STK36 TAB1 TBC1D19 TLX3 TMEM92 UBXN8

Gene set: PMC3470785-NIHMS377161-supplement-3.pdf-632-SREBF2 SREBF2
Study: PMC3470785
